Structure: anterior segment eye
Species: Danio rerio
Database: Alliance of Genome Resources curated wild-type expression
Description: Anatomical cluster comprising the rostral portion of the eye;  the cornea, lens, iris, ciliary zone, anterior chamber, and annular ligament.
Identifier: ZFA:0005566
Parent terms: is a anatomical entity; is a anatomical cluster; part of eye
Child terms with annotated genes: lens (572); cornea (71); ciliary zone (2); iris (58); annular ligament (21); anterior chamber eye (1)
Aspect: zebrafish anatomy
Further genes annotated only to more specific terms: 685

Genes expressed here (12):
- ccdc3a (coiled-coil domain containing 3a): (Hatching:Long-pec, RNA in situ) PMID:26740941; (Larval:Protruding-mouth, RNA in situ) PMID:26740941; 1 more
- cdipt (CDP-diacylglycerol--inositol 3-phosphatidyltransferase (phosphatidylinositol synthase)): (Adult, RT-PCR) PMID:21722635
- clrn1 (clarin 1): (Adult, RNA in situ) PMID:24045267; (Larval:Days 7-13, RNA in situ) PMID:24045267
- dkk1a (dickkopf WNT signaling pathway inhibitor 1a): (Larval:Protruding-mouth, RNA in situ) PMID:22303467
- gpatch3 (G-patch domain containing 3): (Larval:Protruding-mouth, RNA in situ) PMID:28397860
- kdrl (kinase insert domain receptor like): (Larval:Day 4, RNA in situ) PMID:12011329
- optn (optineurin): (Larval:Day 5, RNA in situ) PMID:26740941; (Hatching:Long-pec, RNA in situ) PMID:26740941
- pax6b (paired box 6b): (Juvenile:Days 30-44, RNA in situ) PMID:25692557; (Larval:Days 7-13, RNA in situ) PMID:25692557; 1 more
- pitx2 (paired-like homeodomain 2): (Larval:Protruding-mouth, RNA in situ) PMID:20881290; (Hatching:Long-pec, RNA in situ) PMID:20881290; 1 more
- ptgs1 (prostaglandin-endoperoxide synthase 1): (Larval:Day 4, RNA in situ) PMID:12011329
- slc13a3 (solute carrier family 13 member 3): (Larval:Day 5, RNA in situ) PMID:21873665
- sod2 (superoxide dismutase 2, mitochondrial): (Pharyngula:Prim-25, RNA in situ) PMID:28681995
